QL(WBbt:0004056)
Caenorhabditis elegans, WormEnrichr library Anatomic Associations WormBase 2018

Set type: genes associated with an anatomical structure

Genes (25):
- ani-1 (Anillin-like protein 1)
- cam-1 (Tyrosine-protein kinase receptor cam-1)
- ceh-13 (Homeobox protein ceh-13)
- ceh-20 (Homeobox protein ceh-20)
- cki-1 (Cyclin-dependent kinase inhibitor 1)
- cor-1 (Coronin-like protein cor-1)
- dpy-19 (C-mannosyltransferase dpy-19)
- ect-2 (Protein ECT2)
- egl-46 (Transcription factor egl-46)
- hlh-2 (Helix-loop-helix protein hlh-2)
- lin-14 (Protein lin-14)
- lin-26 (Transcription factor lin-26)
- lin-32 (Protein lin-32)
- lin-39 (Homeobox protein lin-39)
- mab-5 (Homeobox protein mab-5)
- mig-15 (Serine/threonine-protein kinase mig-15)
- mig-2 (Ras-related C3 botulinum toxin substrate 1;Signal recognition particle protein)
- mig-21 (Abnormal cell migration protein 21)
- mom-5 (Protein mom-5)
- pig-1 (Maternal embryonic leucine zipper kinase)
- pop-1 (Protein pop-1)
- pry-1 (Axin-like protein pry-1)
- toe-2 (Target of ERK kinase mpk-1)
- unc-40 (Netrin receptor unc-40)
- unc-73 (CRAL-TRIO domain-containing protein;DH domain-containing protein;Rho guanine nucleotide exchange factor 26;Triple functional domain protein)
